Organism: Homo sapiens
Source: miEAA, miRTarBase mature

microRNAs (13):
- hsa-miR-335-5p
- hsa-miR-485-5p
- hsa-miR-4793-5p
- hsa-miR-138-5p
- hsa-miR-769-5p
- hsa-miR-450b-5p
- hsa-miR-377-5p
- hsa-miR-373-3p
- hsa-miR-557
- hsa-miR-3680-3p
- hsa-miR-889-3p
- hsa-miR-507
- hsa-miR-5196-3p

microRNA set: ARHGEF3
